# Amitriptyline hydrochloride

Organism: Homo sapiens
Source: DSigDB
Evidence: PubChem bioassay activity

Targets (10):
- ESR1 (estrogen receptor 1): Ratio Potency (uM) 10.3502 uM; Potency 54.9477 uM
- AR (androgen receptor): AR Potency (uM) 61.1306 uM
- DRD1 (dopamine receptor D1)
- CHRM4 (cholinergic receptor muscarinic 4)
- CHRM1 (cholinergic receptor muscarinic 1)
- ALDH1A1 (aldehyde dehydrogenase 1 family member A1): Potency 17.7828 uM
- KCNH2 (potassium voltage-gated channel subfamily H member 2): Potency 15.8489 uM
- CHRM5 (cholinergic receptor muscarinic 5)
- TDP1 (tyrosyl-DNA phosphodiesterase 1): Potency 23.715 uM; Potency 26.6086 uM
- DRD2 (dopamine receptor D2)
